# Decreased Myocardial Fiber Size MP:0004565

Organism: Mus musculus
Source: Enrichr library MGI Mammalian Phenotype Level 4 2024
Set type: genes associated with a phenotype
Resource: http://www.informatics.jax.org/

Genes (11):
- Akt1 (Akt serine/threonine kinase 1)
- Cdkn1b (cyclin dependent kinase inhibitor 1B)
- Cxadr (coxsackie virus and adenovirus receptor)
- Ddr2 (discoidin domain receptor family, member 2)
- Emd (emerin)
- Lmna (lamin A)
- Myoz2 (myozenin 2)
- Phip (pleckstrin homology domain interacting protein)
- Slc6a6 (solute carrier family 6 (neurotransmitter transporter, taurine), member 6)
- Tmem11 (transmembrane protein 11)
- Xirp2 (xin actin-binding repeat containing 2)
